Organism: Homo sapiens
Source: DGIdb

Targets (28):
- APEX1 (apurinic/apyrimidinic endodeoxyribonuclease 1): DTC
- SMAD3 (SMAD family member 3): DTC
- CYP2C19 (cytochrome P450 family 2 subfamily C member 19): DTC
- EHMT2 (euchromatic histone lysine methyltransferase 2): DTC
- RUNX1 (RUNX family transcription factor 1): DTC
- BAZ2B (bromodomain adjacent to zinc finger domain 2B): DTC
- PLK1 (polo like kinase 1): DTC
- POLK (DNA polymerase kappa): DTC
- MAPT (microtubule associated protein tau): DTC
- POLH (DNA polymerase eta): DTC
- MAPK1 (mitogen-activated protein kinase 1): DTC
- VDR (vitamin D receptor): DTC
- POLB (DNA polymerase beta): DTC
- CBFB (core-binding factor subunit beta): DTC
- BLM (BLM RecQ like helicase): DTC
- HSD17B10 (hydroxysteroid 17-beta dehydrogenase 10): DTC
- ADAMTSL4-AS1 (ADAMTSL4 antisense RNA 1): DTC
- USP2 (ubiquitin specific peptidase 2): DTC
- HSPA8 (heat shock protein family A (Hsp70) member 8): DTC
- KDM4A (lysine demethylase 4A): DTC
- POLI (DNA polymerase iota): DTC
- HBB (hemoglobin subunit beta): DTC
- HPGD (15-hydroxyprostaglandin dehydrogenase): DTC
- RECQL (RecQ like helicase): DTC
- GLS (glutaminase): DTC
- FEN1 (flap structure-specific endonuclease 1): DTC
- TDP1 (tyrosyl-DNA phosphodiesterase 1): DTC
- KDM4E (lysine demethylase 4E): DTC

Compound: ELLAGIC ACID
